# TAL1 (TAL bHLH transcription factor 1, erythroid differentiation factor)

Organism: Homo sapiens
Source: ChEA3, ReMap ChIP-seq library
Content: genes near the strongest ChIP-seq peaks of the factor, merged over experiments

Putative targets (1454):
XXYLT1-AS2 RN7SL36P LINC01215 MT-TG MT-ND3 MT-TR MT-CO3 MT-ND4L MT-ND4 MT-ATP6 MT-ATP8 MT-TK MT-CO2 MT-TD MT-TS1 MT-CO1 MT-TY MT-TH MT-TC MT-TN MT-TS2 MT-TA MT-TL2 MT-TW MT-ND5
MT-ND2 MT-TM MT-TQ MT-TI MT-ND1 MT-TL1 MIR3137 MT-RNR2 MT-ND6 MT-TV MT-TE MT-CYB MT-RNR1 MT-TF MT-TT BTG2 BTG2-DT MT-TP DLGAP1-AS2 MYH9 SLC4A8 MIR4505 GALNT6 SUPT4H1 LINC01094
MIR4736 DLGAP1-AS1 RNU6-560P CD47 TNFAIP3 RNU6-487P MIR142 MIR6855 DDIT4-AS1 TRIM8 DDIT4 RN7SL174P RNU6-761P HBS1L PTP4A2 MIR223 TSPOAP1 MIR29B2CHG MIR4687 LINC01353 NFE2 COPZ1 STIM1 MIR5189 PPP1R15A
TAL1 LINC01063 DRC10 TPCN1 GADD45A LINC01132 HES1 GLRX5 SCARNA13 SNHG10 MALAT1 SLC2A1-DT SLC2A1 CXXC5-AS1 PLEKHA4 BHLHE40-AS1 CCM2 MIR5010 JUNB SH2B3 RTN4 TSPOAP1-AS1 CXXC5 CTDSP1 ZNRD2-DT
ZNRD2 LMO2 H4C2 BHLHE40 RN7SL215P LTBP3 NEAT1 LINC02265 FAM89B NRROS VPS37B PIGX RHOG MIR5684 H3C2 MIR4487 SLC43A3 PNP H2AC4 MIR26B H4C1 EHBP1L1 CBFA2T3 NQO2 LINC01011
SNHG20 SEC14L1 ZFPM1 H3C1 SCARNA16 MIR6516 SNHG25 SNORD104 SNORA50C STK4 STK4-DT WBP2 HNRNPA1 CBX5 PHF19 IER5 LINC02354 SERPINB1 SNHG15 SMAD3 MIR6124 UNC13D HDAC7 ARHGAP18 RHOF
ATP2A3 CD34 DUSP1 VSIR LINC01089 SETD1B MIR4645 LINC01993 H1-1 EZR SLC39A13 CEBPE CAPZB SENCR TK2 AFF1 CKLF CKLF-CMTM1 EZR-AS1 BBC3 RNU6-522P CCND3 PIP4P1 LINC02288 SNORA9
MIR326 TAF8 NAGLU LAPTM5 CMPK2 REPIN1 LYL1 SERP2 SLC16A5 ZNF775 CCDC9 LINC01298 ADD1 IRF1 GASAL1 RSAD2 ERN1 HSPG2 FOXO3 CCRL2 PRDX2 TSPAN14 NOS3 ELK3 LINC01354
TOMM34 ZFP36L1 E2F2 H4C5 C20orf203 RNU7-169P SERPINB6 CFAP418-AS1 ID1 AP5S1 MIR612 DRAP1 C11orf68 RNU7-103P H2BC7 H2AC7 FLT1 LINC01975 RNU6-384P H3C4 HEXIM1 CAP1 ARMC7 MIR3193 SPI1
MIR548AT MIR6881 EGFL7 ZMIZ1 WRNIP1 APEX1 OSGEP AGBL5-IT1 STAT5A ZMIZ1-AS1 MIR661 ZNF217 ARRB1 OST4 EPB41 LPAR5 FOSL1 PTGIR HM13-AS1 H2BC3 IRF2BP2 SMAD7 MYL4 MIR3190 FLI1
LINC01077 GAB2 MIR4672 RNU7-88P H4C4 STAT1 ICAM2 GAB3 LBH CD82 EMILIN1 CD44 GJC2 AGBL5-AS1 CFLAR KCNH2 LINC00656 JMJD6 METTL23 H3C3 CALR MYLK4 RNU6-645P RALA RNU7-45P
AK1 ASH2L MIR6515 ITPRIP TMEM131L NBEAL2 SDE2 ARHGAP45 RNU6-128P EHD1 PIK3C2B LINC00462 RAD23A TMCC2 PDLIM7 DENND2D TRAF1 RAB8B ENG GNG8 ITPR2 H2BC8 TNFRSF1A TMC8 ZNF764
F11R CD55 H2AC8 TMC6 ID3 RNU6-950P MLXIP ADGRG3 DEPP1 MICAL2 RARA-AS1 ESYT1 FPGS PIM1 ZC3H10 MIR3188 MIR5093 SLC6A9 VCL HSP90AB1 CLCN3 NEK1 GUK1 RNASEH2A TNNC2
SNX21 CDK9 MIR3960 JUND MIR4316 ST8SIA6 IRF2BPL GARIN4 CMTM1 RNA5SP478 FOSL2 RN7SL391P CISH ABCA7 MAPKAPK3 RPL41 CYB561 HSPB1 NAIF1 SLC25A25 BTBD19 MTURN NHERF1 SNORD3J BMF-AS1
MIR3615 EPHA2 CHI3L2 MIR126 LINC01970 FARSA TNFRSF1B ATG9B MIR7846 GPR146 CCDC12 DRC7 PIEZO1 HEXIM2 PRKAB1 SYNJ2-IT1 DYNLT4 MYO1G DOK3 MIDN VAMP5 STOM UBE2V1 LINC01730 MIR422A
HEMGN ACTB LINC02332 PLTP WDR59 SH2D3C RASA3 HERC1 CARNS1 CFLAR-AS1 AMPD3 KHK RHOH TAGLN2 TRMT1 PSAP IL1R1 SCYL1 TBC1D10C MXRA7 KAT2B PKIG HBB NACC1 MIR192
PTTG1IP IBA57-DT TPST2 CCDC85B RNA5SP296 ABCB8 LINC02205 SOCS3 MIR194-2 IBA57 ZMYND8 PLCD3 ASIC4 ZNRF1 KLF16 GADD45GIP1 ADM RNU5E-6P ATP5F1D KHNYN KLF6 MBNL1-AS1 HNRNPF HBD PLD1
LINC01819 TMEM91 FADS1 RABGGTA TULP2 ST6GALNAC6 C10orf105 CASS4 ECE1 SELPLG MFSD11 PPP1CA CASTOR1 ZNF175 MAVS CYTL1 ORAI1 TNIP1 LINC00887 BCR FARSA-AS1 ACBD4 MIR3189 FIBP DYRK1A
MIR636 HMBS RNA5SP40 NEURL2 LRRC25 SLC4A1 ACRBP SRSF4 IER2 STX10 LINC01700 PMAIP1 DKC1 ELOVL1 SMIM3 CTSA SSBP3 FAM53B-AS1 ABHD2 ATP2B4 CREB3L2 RCSD1 SRSF2 MIR619 SLC29A1
GATA2-AS1 PRPSAP1 CIRBP CBLN3 ATP8B1 PTK2B CD7 TRIM35 NUCB1 PRCC H1-5 MIR3922 PLK3 HM13 CBARP AKR1D1 SPATA25 PPP1R15B MIR6734 TENT5C H3C11 ZSWIM1 NOP53 AGBL5 RNU6-564P
RNF181 H2AX RN7SL236P SNORA57 CSKMT TMEM72-AS1 IL40 C11orf98 MIR194-2HG SLC11A1 UQCC3 MAPK13 NAT9 RASSF4 LRRC32 ZNF688 SLC38A12 UCP2 MIR7152 RNF215 MIR4632 UBE2C S100A3 RNU6-1238P RN7SL108P
S100A4 OLMALINC BGLT3 H3C6 CELA1 H4C13 RNU7-55P CRYBB1 TMBIM1 MAFK ATP8B2 LBHD1 HSD17B1 HS1BP3-IT1 H2AC16 PLXND1 CORO1C RPS6KB2 NDEL1 RPS11 TBC1D14 FHL3 UCP3 TOP1 TGFB1
MEF2D SEC14L2 ADA UTP11 SNORD35B ARL6IP5 DDX41 MRPL35 RNU6-194P GATA2 SNORD35A SNORD34 PGS1 SNORD33 LINC02048 BAX SNORD32A CDC20 ACTN4 TGM2 P2RX4 EDEM2 TPM4 PRR29-AS1 UBE2F
MIR548T RPL13A UBE2F-SCLY ARHGAP4 LINC01554 NANOS3 SSBP2 FLOT2 SNORA31 ZNF526 MGST2 NAA10 CARINH DEDD2 RNF130 SLC45A4 LINC00877 S100A5 STAT5B MIR1908 STOML1 PML MIR150 NYNRIN LINC00426
CMTM2 ACOT8 FSCN1 MDM4 ABHD17A CCR7 CFAP45 IMMT MYMX RN7SL752P MIR4647 MIR4259 ZSWIM3 CHST11 KLF2 SHLD1 RNU6-565P ATP11B CHD4 CRYBA4 CD93 CNN2 CDC27 TPT1-AS1 TPT1
RNU6-362P STK17B SUSD1 RNY4P36 ODAD1 VIL1 CDT1 SNORD118 CEP68 RNU6-220P PPCDC MPG KCTD2 LYN GDF15 RNU4-50P FURIN LINC01816 TNIK MRPL58 RNU6-1149P LINC01565 ST6GALNAC4 ZNF747 HBG1
DAND5 EMP3 TGM1 GDPD5 PRR29 LCP2 RNA5SP492 H2BC6 ACVRL1 TMEM107 MPL ZFP36L2 GMPR HDGF RENBP RNF222 MAN2A2 NOTCH1 NALT1 MIR4674 MYL6B DHRS13 LINC01762 USP47 RNU6-921P
MIR3139 DUSP6 NEK7 JARID2-AS1 SERPINE1 SMIM29 WIPI1 CHIT1 H4C8 RHBDF1 MTFP1 F2RL3 CDPF1 DAPK1 THRAP3 GPR68 MAPKAPK2 DHRS12 RIPOR2 STK32B ARID1A LBR CACNA2D4 GNAQ FCGRT
UBA3 MIR4779 FTL ICAM5 INTS5 PLCG1-AS1 CPLANE2 CASP10 FES ARL15 SNORA36A ATP6V0A1 DUSP12 UBTF RTP3 RPS6KB2-AS1 MIR664B TNFSF10 DCTN6 LINC01855 LINC01126 SMCO1 RARA ANGPT2 SPHK1
TRIM47 H1-2 LINC00885 RN7SKP230 MIR3714 ASIC1 HOXB-AS2 GRK2 ICAM4 CPEB4 RN7SL334P RNU7-195P TMSB4X DNAJC6 MIR4659A ACVR1B KLF3-AS1 TSPAN5 PLCG1 MIR5695 PDLIM1 ACIN1 SIPA1 AGPAT2 PXN
REXO1 UBXN1 PP2D1 TBC1D7 MIR3186 ADORA2A USP39 INTS1 VAMP2 STRN4 RNU7-107P MRPL24 ATP5PD MRPL40 KLF3 FKRP CD69 TCEA2 SLC12A6 RFT1 TMEM150A TMEM245 SNORD23 RN7SL573P PPP1R35
IL4 SOX18 DUSP10 SYCE2 RNU2-52P TMEM212 RN7SL116P LINC00870 SLC25A37 C2CD2L SPRY1 ANKRD13D C14orf119 RNU6-2 SH3BGRL3 RNU1-58P MIR4420 PPP1R9B MDS2 LINC02255 PTPRCAP IQGAP2 PI16 MAN2A1 GP9
RNF168 MYL6 TMEM259 DENND4A MIR4690 SKAP1 GSK3A TSPAN15 LTC4S SEMA7A MIR1229 RNU6-988P RN7SKP237 SLC35B2 MIR6835 DNMT3B MIR1207 JARID2 NTRAS IQCN FRMD8 ITGB1-DT S100A6 STAM ACTN1
CNR2 USP15 OSBPL8 MIR6125 CIRBP-AS1 AQP10 TRIM2 ST3GAL2 SHC1 INSIG1 SACK1F TRAC SHE CKS1B RN7SL466P ACTN1-DT HHEX SACK1A MIR4732 TDRD10 SEMA4A STAM-DT TRIM41 POLR2E MIR4638
JOSD1 MIR4489 MIR144 MIR23A MIR4258 TMEM214 CYTH1 SPN CDK17 TRMO PRKAR2B MIR27A MIR451A DAD1 MIR6750 LINC02099 GCHFR GPR65 GALNT7 MIR24-2 IDNK ORAI2 SIGLEC6 LINC00589 SBF2
SLFN14 PROCR RAPGEF3 ITGB3 LNPEP NT5C TNFRSF10A CHKA H2BC5 RHEX MIR101-2 UBASH3A DSTYK MBP TNFAIP8 DHRS1 RETREG3 PRKACG NOP9 ITGA5 LINC01260 INO80C ABCC4 PRG2 SNORA59A
IFNAR1 PER1 RASIP1 EPHB4 RMDN3 SNHG30 SLC1A5 PYGO2 SREBF1 RNU7-1 GTPBP1 LGALS3 CCDC57 LCK RNU6-170P RNU7-186P MIR4785 FOXJ2 SYNJ2 PTMS NOP10 AQP1 SLC12A9 H1-3 MIR10A
MBD4 CTSW TRIM28 IFT122 TUBG1 RNF144A C12orf57 LSM4 NUTM1 HOXB4 PA2G4 PTPN6 SQSTM1 SMIM12 HOXB-AS3 ARHGEF12 LINC00523 RN7SL525P MIAT FLAD1 RNU7-38P MIR1827 HOXA4 HISLA BORCS6
MIR378H ESYT2 ITPKB-IT1 LINC01033 MIR4482 RBM38 TUSC8 LINC00880 INAFM1 GSTO2 HDAC1 FAM20B HOXA-AS3 FLT3LG TRAM2-AS1 CALM2 S100A2 EFCAB12 MIR760 SLC3A2 MGAT4B KMT2A C15orf62 SNHG1 TRAM2
TSGA10IP SLC25A45 CCDC97 FRAT1 MLF2 SNORD25 TMCO1 HMGA1 PCIF1 GNA12 BCAR3 MIR3128 C9orf78 SNORA56 LINC02391 FBLN2 RNA5SP155 LENEP MACC1 HOXA5 SNORD26 TOP1MT FYN JUN MIR6513
MIR145 CSF1 ADGRG1 RALB SNORD27 UCK2 SLC16A3 IFIT1B DCTN4 SCAMP4 RPL26 RN7SL811P MIR7159 BYSL SNORD28 H1-4 DBN1 TH2LCRR ADAT3 PCBP1-AS1 CRLF3 PTGS1 MED20 FOS TRAJ1
ZNF768 ITPKB-AS1 WDR1 MIR5188 SSTR3 KCNK7 DAPK1-IT1 SPATA46 MBNL1 RAC2 C1orf74 SEPTIN1 PEDS1-UBE2V1 KCNN3 ADAM19 ING4 SPACDR PBXIP1 RN7SL126P RN7SL329P LINC02543 PEDS1 ZNF785 JUN-DT MIR4526
WBP1L SNORD30 SLC50A1 ANXA2R EPAS1 ANGPTL4 MIR6504 RIPOR1 FKBP2 USP20 PLIN2 PDGFB CTCF RNU7-7P DUSP5 NFIA-AS2 RN7SL499P ZBTB45 GRASLND SNORD22 SERPINH1 MIR3649 GANAB FAM167B E2F1
MYB-AS1 CTR9 RNU6-927P LTB4R2 IFNAR2 NFATC2 MIR648 MORN3 XPO7 IZUMO1 SNORA71E CHST12 GAB1 PLEKHA6 MAP3K14-AS1 GSN-AS1 RFESD MIR3155A SNORD7 RN7SL750P SNORA60 LINC01016 NCOR2 PSMC3 XXYLT1-AS1
CLCN6 TUBA4B RN7SL39P TRAJ2 SLC17A9 C19orf33 MIR4724 UBC PCED1B-AS1 MIR6807 CCDC106 VEGFB DNAJB8 SNHG11 MIR5190 MTSS1 TMEM235 MTHFR TUBB6 LINC00528 ANKRD33B DPM3 SNAP23 RNU6-390P LINC01629
VANGL1 MIR6829 MED8 CSF1R ZNF106 SSBP4 SZT2 PPP1R14B GLB1L STK16 GYPC ZNF580 ZNF581 HOXA6 RNU7-124P ZBTB7B UMODL1 DNAJC4 RAB8A GRAMD1A RN7SKP78 SUCNR1 RNU6-732P CIDEB SERINC3
RNU6-835P LTB4R LINC01768 MIR143 XBP1 RANBP3 GPX1 CORO1B RNU6-563P GLRX LMNA MBOAT4 CCR9 TRAJ3 SRRD ADGRE5 HPS4 MIR1205 LAG3 STON2 RNU6-454P AMN1 SMOX MIR584 PHYHD1
KLHL6 H2BC15 RNU6-920P ZGLP1 MIR181C H2AC15 LINC01004 MYL12A CLCF1 PREX1 TRAF3IP3 APLP2 RNU6-510P MIR181D DNAJB12 DGKZ RCBTB2 AP2B1 LNX2 H2BC10 SH3TC2 MIR635 RNF19B GNA15 HSD17B12
LAMA4 SH3TC2-DT BSG FHOD1 ICAM1 IKBKB ELOVL5 RNU6-242P RYBP TSTD1 MOGS MBD6 TMEM87B RAPGEF6 MIR4740 LINC01983 MEX3A CHMP2A HOXB2 DDIT3 PEX12 POLR1D ST3GAL1 YES1 PLLP
CPPED1 HOXA3 CCDC88B RNU7-97P BID TLCD1 H2AC21 BOLA1 RNA5SP301 MIR7843 MIR7852 CITED4 CLCA1 FAM174C CEP295NL OSM SESN2 TRDMT1 RNU6-497P TRAJ4 ITPKB PPAN-P2RY11 ASIC3 PPAN SF3A3
RUSF1 PKDREJ TUBB1 TESPA1 H2AC20 LASP1 BEST4 H3C8 KAT7 FAM124B POLM NUMA1 CAVIN1 H2BC21 FGR FRAT2 BCOR LINC02362 LRTOMT TBPL1 TRPT1 C2CD2 FAM222B GNAT2 DIAPH1
ZNF609 ITGA6 HCFC1-AS1 PEAR1 LINC00886 ZP1 VPS25 AP2S1 RN7SL363P RPS3 NEK8 BCL6B NUDT22 RN7SKP11 SNORD15B EFNA1 MYB SNORD15A ERAL1 ALDH1A2 MIR200CHG C1QTNF6 ZCWPW1 MIR6782 MGAT3
PLEKHG6 DENND3 RNA5SP392 TOR4A PITPNC1 MAFF PFKFB3 MIR6749 ASCC2 SNORD105 MBNL2 ZNF487 LSG1 SCARB1 ZNF784 CALM1 H4C6 SAMD14 ATP11A KMT2E LINC01154 MIR616 MAMSTR TRAPPC3 DYNLT5
CLEC16A SLC9A5 MIR4999 MEPCE RAB11FIP1 MIR200C SPOCD1 TNRC18 RNU6-756P FAM117A FXN EFEMP2 ADSL SUSD6 VPS11 MAP7D1 ACP2 AHSP KMT2E-AS1 ABCB6 C21orf58 RAB11B GPR17 PLEC MIDEAS
LINC00676 WBP1 ADAT1 DPAGT1 ANGPTL6 NCOA3 KLHL33 ST6GAL1 HIF1A MIR141 SHB MIR7155 SERTAD1 ITPRIPL2 GFOD1-AS1 LINC02912 HIF1A-AS1 FUCA1 HOXB-AS1 NR1H3 PXK MADD ZBTB38 MIR1288 ZFP36
PCNT ZNF48 SLC7A5 DNAJB1 UBE2M RAB11B-AS1 TLR9 MIR639 TRIM7 SLC40A1 TMPRSS3 DNAJB8-AS1 MIR497HG NCOA7-AS1 SNORD4B LIPC-AS1 GBA2 RGP1 U2AF2 CTSZ MZF1-AS1 TCF7 FKBP5 ADORA2B GMPPA
NECAB3 MIR4706 RHPN1-AS1 COX4I2 SNORD42A RNF187 GAPLINC GFOD1 PRDX5 TRMT112 TRAF4 S100Z ATG16L2 TMEM208 FBXL9P RNU6-141P GALE MAP2K3 SNORD105B COMMD7 APOLD1 ATAD5 KCNN4 RNU6ATAC2P ARID3A
PIP5KL1 TXNDC5 RHPN1 UBE2H HHIP PTPN11 PLCB3 FAM43A SPAAR MAP3K8 SARAF CSNK1D PPP1R16B GALC MARK3 LINC01888 MIR4321 B3GNT2 MGAT3-AS1 MIR4530 EDEM1 TRAJ5 SASH3 NHSL3 STOML2
SNORD4A MIR497 LRRN4CL HIVEP1
